GO term: 4-aminobutyrate:2-oxoglutarate transaminase activity
Species: Rattus norvegicus
Database: Gene Ontology annotations
Description: Catalysis of the reaction: 2-oxoglutarate + 4-aminobutanoate = L-glutamate + succinate semialdehyde.
Identifier: GO:0034386
Parent terms: is a transaminase activity
Aspect: molecular function
Evidence codes: IDA direct assay; IEA electronic annotation; ISO sequence orthology; ISS sequence or structural similarity

Genes annotated directly (1):
- Abat (4-aminobutyrate aminotransferase): contributes to, ISS; ISO | enables, IDA PMID:10447691; IDA PMID:10989446; IEA; ISO
